Gene list: specific developmental disorder
Species: Homo sapiens
Database: Harmonizome dataset DISEASES Text-mining Gene-Disease Association Evidence Scores
Description: A developmental disorder of mental health that categorizes specific learning disabilities and developmental disorders affecting coordination. (Human Disease Ontology, DOID_0060038)
Set type: disease
Association: gene-disease associations from automated text-mining of biomedical literature
Measurement: association by text-mining

Genes (1639):
FMR1, OPRM1, DRD4, MECP2, SLC6A3, ATRX, AFF2, PNOC, POMC, DNAAF4, KIAA0319, OPHN1, PDYN, DLG3, SLC6A8, PTER, DCDC2, TAC1, OPRL1, ARX, PSENEN, PQBP1, DRD5, CNR1, NPFF,
ALDH3A2, TRPV1, ARHGEF6, FXR2, CDKL5, FAAH, SLC6A2, IL1RAPL1, UBE3A, TSC2, RAI1, CCK, GAMT, L1CAM, PRSS12, GDI1, GRM5, AP1M2, SHANK3, MAOA, CC2D1A, KDM5C, COMT, AP2M1, GRN,
DHCR7, FOXP2, SLC6A4, RPS6KA3, NRXN1, OCRL, DCX, SLC67A1, ADRA2A, FOS, PAK3, CUL4B, FXR1, NIPBL, SLC16A2, SYNGAP1, DYRK1A, PCDH19, PAH, BDNF, DRD2, SRGAP3, CHRNA4, PHF8, NOL3,
NTS, FTSJ1, NPS, OPRK1, CBS, CHRNA7, PAFAH1B1, HTR1A, APPL1, CYP2D6, CCKBR, CYP2D7, EHMT1, PIGV, SMC1A, DBH, NF1, TSPAN7, CRBN, PEPD, KCNG1, DYM, CNTNAP2, PTGS2, PDLIM1,
ARHGEF9, MAPT, TACR1, CYFIP1, NDP, TSC1, UPF3B, ACSL4, TRAPPC9, MME, HTR3A, SMC3, PENK, PHF6, CREBBP, SP6, HRAS, NGF, CHRFAM7A, ZEB2, FKTN, SMARCA4, SLITRK1, NEXMIF, PAX6,
TRPM8, ROBO1, MCPH1, ARID1B, CASK, AGA, HPRT1, ASPM, DAG1, TBX1, STXBP1, ZC3H12D, ADRA2C, TMEM185A, CLN8, CALCA, TBC1D24, STS, AP1S2, CRH, IQSEC2, SMARCA2, EFS, ARHGEF7, SLC9A6,
LAMP2, POMT1, SMS, MED12, KCNQ2, GRIN2B, ZNF81, NAGLU, CDK5RAP2, UBE2A, F9, MRPL19, DMD, FOXG1, GCFC2, PTCHD1, ZCCHC12, ZNF41, MGP, SHANK2, ARRB2, GRIA1, HTR1B, NTRK1, NXF5,
PIGO, TRPV6, FKRP, ADGRL3, SLC9A7, SHROOM4, UBR1, ARHGAP18, WDR62, TCF4, NPVF, GABRB3, ZNF674, TBR1, TUSC3, IMMP2L, KCNJ6, NLGN4X, IMPACT, ARHGAP1, CCKAR, SRGAP2, TH, INS, QDPR,
THRB, KNG1, MRPL49, ZMYM3, STARD13, KIAA0319L, GK, SOX3, SPG11, NLGN3, HTR2A, HRH3, PMM2, GRM1, NUFIP2, MEF2C, CHRM3, MAP1B, CREB1, DRD3, ZC3H14, SCN1A, DSCAM, CCDC22, SNAP25,
GTF2I, NPFFR1, MED13L, ATP1A2, BBS1, NR0B1, VCX3A, LAMA2, SEMA3A, CYB5A, FLNA, EP300, AUTS2, SULT2B1, SNRPN, POMT2, RAB3GAP1, AP1S1, DRD1, HSD17B10, DDHD2, NPY, TXNL4A, GPHN, DOP1B,
HTR2C, PGAP2, LEP, LRP5, KMT2B, TPH1, DCAF17, NPAS4, ACHE, RELN, CEP290, GABBR1, IDS, DAXX, ZBTB18, NHS, TRPA1, BBS4, RAC1, CACNA1A, ALDH5A1, ADGRG1, SMARCA1, WT1, NSUN2,
ZDHHC9, VCX3B, MTOR, AGTR2, GHRL, WDR81, C9orf72, BBS2, WDR45, CNTN4, RAC3, GRIA3, ZNF711, WBP11, KANSL1, LAX1, SUOX, IKBKG, SETD5, PHF21A, SIL1, VLDLR, RAB39B, MGLL, NLGN1,
NRCAM, LETM1, CALY, PLAT, MAN2B1, MCM8, GTF2IRD1, FRMPD4, WDR20, HUWE1, TDP2, NPFFR2, HCRT, HMOX2, AP4E1, GRIN2A, JAG2, NPHP1, AVP, SST, ZFYVE26, ARL6, POMGNT1, ADSL, BCHE,
ATP8A2, ASPA, KCNJ9, MAOB, MPP3, CHD8, PRRT2, TARDBP, HOMER1, NIPA2, OFD1, KDM6A, HDAC8, SLC18A2, ZDHHC15, GIT1, HDAC4, SGCE, ARSL, IL1RAPL2, CLN5, PTPN11, SLC17A5, OTC, LGI1,
ADD2, NXF1, MKKS, GRM7, UBE2K, PIGM, YWHAE, ELP1, ADCY2, ITSN1, AHI1, PIGL, CC2D2A, PTS, CTNND2, NSD2, OPRD1, CNKSR2, MCOLN1, EXOC6B, PGK1, CALM1, SKP1, SHANK1, NDE1,
MAST4, FGF19, MACROD2, DMRT1, AP4M1, UPF3A, CYFIP2, NPPB, RAD21, CALM3, CALM2, FOXP1, CUL4A, SLC1A2, NPAS3, UBE3B, UBE2S, TMEM47, MLX, HAND1, P2RX3, GATM, TXNRD2, NUFIP1, NXF2B,
NXF2, RASGEF1B, ELN, ALX4, AKT1, H3-3B, H3-3A, STIL, SATB2, TRH, LRRTM2, AMMECR1, OFCC1, FOXL2, ARFGEF2, EMX2, IL6, DNAH8, TBCE, FSIP1, ZNF280D, CGA, COX20, CNR2, SMARCE1,
HCRTR1, TSHZ1, B3GLCT, DAD1, LIMK1, CAMK2G, KARS1, NDUFB8, MANBA, RGS20, CDC42, MBD6, S100B, HOXA1, ZC4H2, HNRNPU, AP4B1, NOVA2, AMY2A, CA2, ATP10A, TPH2, ZMYM6, GCH1, VCX2,
MMD, CORT, SNAP23, A4GALT, CHD7, SRY, TUBGCP5, LXN, GSTM1, ZBTB24, SCN10A, UGT2B7, IGF1, MAN1B1, INPP5B, VPS13B, CAMKMT, CHAT, SCN8A, SLC2A1, MLH1, SLC9A9, SHOX, GNAS, DLX5,
F2, TRPS1, TRPV3, SRPX2, ZNF407, ASTN2, PEG10, NPBWR1, MPPED2, OXT, H3-7, TBC1D7, SCN3A, AGO1, PRKN, KCNJ10, BPI, GFAP, APOE, CPAP, TRPC5, SHH, PLEKHG3, GAA, ANKRD11,
ALB, ZNF124, ZBTB20, SIM2, TAT, RAB40AL, ABCA2, GAN, GNPAT, GALT, IL1B, CLIC2, PCDH10, PRODH, HTR1D, NTSR2, INPP5E, KCNC3, AVPR2, DICER1, FMR1-AS1, ARHGAP11B, MBTPS2, FUS, MGAM,
SLC1A3, DLD, NAP1L3, UROC1, ZNF630, THOC6, RNF181, CRP, PEX16, GABRA2, PSG3, ATCAY, PDSS1, KLF13, DLGAP2, CYP27A1, EPGN, HCN1, ABCB1, PVALB, EIF4A3, GABRD, PRL, GATAD2B, TAP1,
DIPK2A, AR, ELP4, RPGRIP1L, RAB3A, KCNT1, LBR, ANOS1, RNASE2, STEEP1, TMEM161B, TM2D3, APPL2, LYSMD3, PGPEP1L, SESTD1, ARHGAP39, GFOD1, THUMPD3, NHSL2, MRPL34, CC2D1B, ZNF528, BTBD6, GRIK4,
DNM2, GRIA2, IDUA, CAT, SCN2A, LIG3, FTCD, BRWD3, MTMR10, KCNJ16, FSHB, NLGN2, SPTBN1, GABRG1, MED13, PYCR1, AMER1, OTUD7A, F10, TBX3, KCNQ3, ZNF778, SNX14, ADRA2B, INTS8,
GABRA5, DOCK4, BTBD9, CHST7, PTGS1, ST14, NIPA1, DLL1, CNOT2, ZBTB21, BCOR, KIF26B, NDUFS7, IRF6, CYP3A4, AGO2, MNX1, MTFMT, TAAR1, TBCD, F3, KCNJ12, MPLKIP, CHD6, TMEM67,
INPP5A, RBM8A, LRRC37A3, MED23, LRRC37A, PIGT, MAP2K2, PURA, EVI2A, KCNT2, RGS7BP, PPT1, SPACA5B, VCX, ZNF182, THOC2, CDH15, SNX13, CHRM4, RPIA, RPS6KA6, GABRG3, NEU1, SOD2, EFNB1,
NDUFB11, SYN1, RABL2A, RABL2B, ZBBX, PTH, WASF3, ITPR1, CA8, SLC25A43, RNMT, NCOA2, RAD54L2, WDR5, EVI2B, BBS5, KCNK9, ANPEP, LRRN1, DIP2A, TUBA1A, GLRB, CLCN5, ATP2C2, HAND2,
TF, CDH8, GLI3, PRORP, GLDC, PRRC2A, DLX1, IGSF1, ARRB1, CRHR1, DCXR, XG, DYNC2I1, IYD, ZC3H13, OTX2, HCFC1, SLITRK2, NSUN6, ARL17B, ARL17A, SSPOP, PCMTD2, COMMD8, NELFA,
TBL1X, TMCO1, PAPOLG, DNAJC13, GUCY2C, NCS1, PKN1, ALAS2, CLOCK, TDO2, LY96, AHDC1, NXF3, PIK3C2A, PCDH9, ASRGL1, GPRIN2, TAF2, RBFOX1, SLC35A1, GALR1, AP4S1, DNMT3L, C1QBP, MTHFR,
CARS1, XDH, CAMK2A, NAALADL2, MAGOH, VIPR2, COL4A5, LRCH4, TES, GCG, ALG2, TMEM130, ITPA, NDUFS4, C1QTNF7, PPM1B, CHRNA2, MAP2K1, NPR1, NSUN4, HERC2, RAB3GAP2, HTR7, BLTP1, SLC8A3,
GRIK5, SPPL2C, PSEN1, SETBP1, CACNA1C, PTN, ANK3, KCNJ3, KAT6B, VCY, VCY1B, CALB1, CNTLN, NOP2, SLC16A8, FERD3L, ADORA2A, ANK1, ZMYND11, SPOPL, RGS17, SPMIP3, FAM168B, UBL7, DRC8,
PREPL, ZNF672, EMC8, HTN3, LINC01587, PCBD1, MC1R, PTH2, NICOL1, SH3BP5, APP, GMPR, SPTAN1, MAGOHB, PRLHR, PNPLA4, GUSB, SGSH, GABRA4, ARSA, DYNC1H1, DLG4, FGF13, ZMYM4, STAU1,
CMIP, CHD2, MAP2, BBS12, SLC6A1, ZNF252P, NUDT14, BSCL2, DYNC1LI2, AMER3, STRA6, GTF2IRD2, GRIK1, GAL, ATP6AP2, VPS53, ZKSCAN7, PER1, ASIC2, GPC3, ERAS, GPC1, TNF, PRKAR1A, FA2H,
PNKP, KIF17, GNRH1, RDH11, SMARCB1, EFTUD2, OXTR, PJA1, DBN1, GPC5, SKIC3, KIF5C, KIFBP, PPFIA3, SYP, KCNJ5-AS1, GPR63, VPS37D, CORO7, METRNL, KLHL32, GTF3C3, C9orf40, CARNMT1, ZFHX4,
PRB3, TRIM32, TTLL11, SYT1, TAB3, KMT2A, FAM120C, ZNF44, PTEN, MAP4, CYP4V2, EIF4E3, WIZ, PRDM10, FAM124B, EMX1, MYO5A, TENM1, CD59, NSUN7, ADRA1A, KCNA1, GRM2, IRAK1, MFSD8,
CAMTA1, CLASP2, ARHGAP11A, GALR3, ALDH18A1, SLC25A22, PCDH20, NFASC, GNPTG, ADORA1, ZDHHC14, ATAD1, ZNF212, RAP2C, RTCB, DIP2C, H4C3, H4C2, H4C1, H4C6, H4C5, H4C4, H4C12, H4C11, H4C9,
H4C8, MARCHF7, H4C15, TRAPPC8, FGFR2, H4C14, ARID1A, AP5Z1, ITGA2, GDNF, H4C13, TRPV4, CACNA1H, MRM2, H4C16, MORN4, RIPPLY3, SNX3, SOD1, PTH2R, CDH12, MRGPRX1, DIPK2B, SMUG1, EIF4G2,
GMPPA, PRRG4, TYRL, CLK2, CSTB, ACOX3, TAC4, PAK1, JARID2, PODN, AMPH, INPP5J, GABRG2, ZNF519, ZFR2, NCAPH2, WDR7, KCTD3, SCOC, ENOPH1, C17orf67, FMR1NB, ICE2, DIP2B, BANF1,
COX16, PCNT, CPVL, KAAG1, GAD1, TBX4, BDH1, PLP1, B3GALT6, IRX2-DT, RANBP9, G6PD, CGGBP1, FGD1, NAGPA, NLGN4Y, AGO4, DOLK, MIDN, CTNNA3, MAGT1, CACNA2D2, PCDHB4, SLC12A6, SERBP1,
GLRA1, LATS1, UBR5, CDK16, PSTPIP1, AGPAT2, GTF2H4, LINC01551, ZNF271P, SLC47A2, ZXDB, CTDNEP1, FAM156A, VSTM2B, FOSB, BCS1L, ASL, FBXO28, ALPL, MYLIP, CYB5R4, SHROOM3, GCDH, MC4R, CLN3,
GUK1, CAPRIN1, NCAPG2, FGFR3, AFF3, CHMP2B, HESX1, LMO1, CLEC19A, POLA1, EDNRB, PRMT1, RORB, CDK5R1, GIT2, NTF3, MRPL43, ZNF536, TTLL6, ZRANB1, PPP2R2D, HAPSTR1, UXT, PSMB4, ACOT13,
IGFBP3, PPIG, ALPG, ALPP, TEFM, NODAL, ADNP, POU3F4, ARHGEF4, RBM10, USP11, ENO2, OMG, UMPS, RASD2, BOC, GOLGA6L2, SLC25A5, GAD2, TP63, CYB5R5, ATM, TECR, PYY, CLIC6,
LRRTM1, CDH9, PNMA2, CUTA, HTR1E, CTNNA2, CYB5R1, ZNF804A, ZDHHC3, MAP1LC3B2, USP9X, SNAPC3, WDR4, MRPS18A, ESYT2, SEH1L, PTGR3, STRIP1, STRIP2, CPEB1, FARP1, ARHGAP24, MBP, NOTCH1, CAMP,
ZDHHC12, RPS6, DAO, SEMA3F, CXXC1, OTX1, NSUN3, CLCN2, CALB2, NFRKB, PEX5, FNDC3A, KIF24, PER2, CLDN11, RGS7, RGS4, EDNRA, CYB5R2, TAFA2, UBTD2, GPRIN3, AKAP17A, SRSF10, PEX7,
SOS1, SKIC2, RHOA, TP53TG3, ARG2, TWNK, PRPS1, ROBO2, PRTG, KLK3, CKAP5, PIGW, TRMT10A, ENKUR, ROBO3, RNF180, METTL3, P2RX2, HEPACAM2, CDK5, GINS2, ADCYAP1, REN, IFT122, BTD,
ALDH7A1, ZNF74, CD4, NRF1, TLR4, MBD5, SCMH1, CACNA1B, COPS2, MTRFR, LAP3, RCAN2, TRPM1, MPST, LRRC37A4P, MAMDC2, ZNF397, ATPAF2, DOCK7, CP, CMAS, NRXN3, HOXD13, DCDC1, NFIX,
IPO13, MUC5B, TTR, SPR, TOR1A, TASL, HFM1, CPED1, PDE4D, NALF2, GSK3B, AGO3, DPAGT1, AGPS, POLR1F, TMPRSS5, SC5D, PIGP, XYLT1, CDX4, PLIN1, SPG21, REPS2, MPIG6B, CHCHD3,
PARP11, UBE2QL1, MKRN3, TRPC7, SH3GLB2, TUBB2B, RGMB, PNCK, NXPH2, PROS1, EXT2, SCN9A, GOLGA8G, GOLGA8F, GOLGA8EP, MOCS1, TDRD3, ERLIN2, CBX5, ZIC1, ARC, HINT1, SMCO4, DMPK, USP34,
BCKDK, NCK2, PTCH1, VCP, SLC25A15, FOXC1, SLC4A4, SLC5A7, MND1, ZNF236, GORAB, PITX3, APRT, EN2, CXXC5, MYT1L, DGCR6, DIO2, GLB1, HYCC1, NTNG1, CNTN6, GPX1, SRD5A3, TLNRD1,
TCTN2, ZXDA, KDM5D, SLC35B4, ZRANB3, GSE1, CPN1, PCDH17, ASCL1, PLCH2, BBS7, LYRM4, GJB6, STX1A, GPX5, POMK, SH2B1, CDKL3, ZNF629, GNB5, ZNF569, ZNF763, ZNF501, MRPL3, NRBP2,
NSDHL, GPX4, CLMB, TRAPPC10, FRAS1, DND1, SIN3A, SLC22A23, CHD3, TMEM164, NKX3-2, GATA4, EXD2, TBC1D20, NSD1, LYVE1, PRKG2, TCEA1, NTRK2, DPP6, HEMK1, CNIH2, ASS1, GPR27, PGRMC2,
GTF2H5, FBN1, AOX1, ABCA7, NF2, PFN2, MOCS3, HIRA, WDR13, ZDHHC17, EPC2, F8, FRA10AC1, PLEKHB2, SLU7, ZNF214, OR10R2, AFF1, CCDC85C, GJA1, SLC9A1, MTR, CEP76, TTI1, WHAMMP3,
PLA2G4B, RAP1GDS1, ASB12, PANK4, PC, SUPT6H, ASMT, SPATA17, MLST8, NBN, PGAP1, SLC7A11, CHRNB2, TECPR2, PABPC5, LHX4, CCBE1, NTNG2, ACP1, NDUFV3, UBAP2, ZBTB7C, RBFOX3, HTR1F, FGF7,
RPP21, RAB9B, BCL6B, GLUD2, CHURC1, WDFY2, LUZP2, ACP4, INE1, HBD, USP3, H3C3, H3C1, H3C6, H3C10, SERPINC1, QRFPR, ACTG1, HADH, KCTD11, LSAMP, EIF2AK3, SUGT1, KIF1A, ZNF396,
DCLK2, FHL1, VPS4A, RWDD2B, NPB, LYPD6B, SLC22A20P, PPP1R9B, DNMT3B, GPR35, NDUFB1, KATNAL1, THYN1, DEAF1, SLC35A2, GRIA4, ZFPM2, DNAJC6, NCAM1, AKT3, NGFR, GALR2, ACTB, CASKIN1, HCN4,
WASF1, COPRS, SOX5, WNK3, CDKN2A, TEX28P2, TEX28, TRPV2, IGF1R, RDX, RCAN1, ACE, ARSH, CLIP2, THRSP, CHRAC1, CCNJ, MGAT4C, DOC2A, FLII, CYS1, GNPTAB, ALYREF, PPFIA1, HERC1,
KDM2B, HNRNPDL, GRINA, NEDD4L, NPW, GRIK2, GABARAP, IL1RN, CUL3, ESCO2, BHLHE40, LFNG, ATP1A3, LRFN5, SNRPD1, PJA2, ACSL3, SCML2, UBE2H, WIPF2, DLGAP3, FAM120A, CASC3, EIF2S3, KCNAB2,
ADAM21, HCN2, FILIP1, RAP1GAP, GOLPH3, HTR2B, LRRC37B, KRABD4, CYBB, SUSD6, RAB2B, TPP1, STK32B, KAT8, EHD1, PPP1R14C, ZIC4, CNDP1, MYEF2, ERCC6, PLLP, NEDD4, MMP12, ARL13B, SHOC2,
FBXW2, GATD3, MAPK8IP1, TCF12, HNF1B, PCDH12, PGM3, GPD2, LVRN, PRNP, SYNGR2, NEUROD2, SUPT16H, HBB, GLUD1, CDH18, PEX10, CD79A, PRMT3, TBP, DECR1, HNRNPC, SPACA5, MLYCD, P2RX4,
NTF4, NRK, WHAMM, MAP2K5, LARP7, SLC39A9, TCF20, CLVS1, GAS2, XPO1, CTSA, DOCK3, MAPK3, POFUT2, LCK, UGT1A8, SRC, SLC1A1, POU1F1, TBX6, FSCN1, MEIS2, TIMM9, NXT2, C12orf57,
ERG28, KDM7A, AMELY, WNT10A, ZNF516, TBC1D25, SMC5, IMMT, RTL9, PPP2R2C, ASTN1, PFN1, SOX8, NTAN1, TEF, GART, ABHD14A, MSL2, OSTF1, NR4A2, NCLN, ZCCHC7, FBXO45, KCNA2, NHSL1,
FBN2, DSCAML1, STX12, GRPR, PRLH, APLN, CNTNAP5, MRE11, DDX11L8, DDX11, FTO, CRACR2A, BSN, HDAC9, WAC, BCL11A, CD6, TRPC3, LHFPL3, PLOD1, ESR1, ZCCHC14, PCDH11X, GZMM, ZNF423,
ERMP1, TNNT2, SUZ12, ADAMTS2, CD38, SRPRB, QTMAN, TRARG1, MID2, KANK1, AQP2, MCM3AP, NDEL1, DLG1, NCK1, UPF2, CBY1, SGCZ, MSN, ERCC2, DLX6, PKLR, PDCD7, RIBC1, SNTG2,
GPS2, MCF2, HLA-DMA, RHEB, ZNF436, ZNF157, SOX18, ZFP90, TBX2, REEP1, IGBP1, COQ4, FBXL5, HMGN3, NEGR1, FEV, GLRA2, ASPSCR1, MRPL58, RGS12, LUM, MARCHF6, MAX, WASHC5, PSD2,
NES, PLEKHG4, DCP2, TFIP11, A1BG, PANK2, AASS, NDN, ISL2, SLC8A2, STT3A, ALG13, SPOCK3, GPX7, MN1, AFP, OR13H1, CYB5R3, KLF8, DCLK1, DARS1, MYRF, SMPD1, KIF3C, CSN1S1,
PFN4, EFNB3, RUNX1, F5, MAN2C1, IQCB1, SNX8, IL1RAP, CPLX1, CTCF, ATP13A4, ZNF592, HP, LRMDA
